Transcription factor: ANKZF1 (ankyrin repeat and zinc finger peptidyl tRNA hydrolase 1)
Species: Homo sapiens
Database: ChEA3 tissue library, lymphatic
Content: genes co-expressed with the factor in samples of this tissue

Co-expressed genes (300):
ACAP1 PPP1R3F AUP1 TRAV16 SH3GL1P3 LYG1 TRAV8-2 XAB2 RPL28 ARPC4-TTLL3 PSD RPS16 LMTK3 IFT27 MCF2 PABPN1L TEX264 LRRC23 ILKAP RP11-296A16.1 SUGP1 EPO TJAP1 UNC45B ASIP
STX4 RP5-874C20.8 SPMIP6 RP11-497J7.2 ACTR5 MYL2 VASP DEFB124 TH INMT-MINDY4 AMPD1 SGSM3 IGHV5-51 S100A6 RP11-146E13.5 RNF167 RASGEF1C RP11-730G20.2 PARP6 CLASRP IGLV8-61 FRMPD4 RP11-578F21.6 S100A9 KRABD3
ZNF76 CCDC154 PGC PFN4 GFAP ZNF833P SLN WASHC3 LDB1 SYN1 NCAPH2 AQP11 FAIM2 CTD-2369P2.10 PCYT1B EIF1 RASGRP2 PTPRN TMEM59 ANXA11 TNNT2 RNF25 GLYATL2 LA16C-60H5.7 MUTYH
CFAP46 ZNF653 MKX CD81 UBE2M ZNF34 CCDC61 SCNN1D MAP1LC3C C3 FGF16 EFHB KCNQ4 SPAG4 PLCG1 IFFO1 TLE5 ZNF517 TFAP2E SLC29A2 LRRC56 RGS14 MTIF3 RNF130 DDX24
ATRIP BEGAIN LPCAT4 IRX6 AC007192.4 FCN3 DALRD3 CAPRIN2 PARD6A NFRKB DAZAP1 LOC102724594 MAP7D1 CDK5RAP1 TRIM63 ANKRD23 SPIN2A KRI1 THYN1 TNNI1 PSME1 TDRD3 MTMR14 MIR1199 TREM2
TMIGD3 XPNPEP2 EBF3 CNGB1 DNAAF11 HFM1 ATP5MF-PTCD1 RANGAP1 RARRES2 OVGP1 EIF2D CHD3 LGALS12 CCDC136 CNNM3 AMPH TMCO6 RP3-369A17.6 RP11-793H13.10 CHURC1-FNTB NPM2 TMEM255A ADGRB3 SPAG7 PTOV1
C7 PCSK4 PMM1 AZIN2 RNPEPL1 PRPH NTHL1 CARMIL3 IRF3 ZBTB17 ZNF202 NHEJ1 PMF1-BGLAP GSTK1 MYF6 KLHL30 AIMP1 PRCC GAL3ST1 CCDC163 ZNF18 HAGHL APOBEC3H OPTN INTS10
ATOX1 ZNF692 AC002985.3 TTC13 MED24 LRSAM1 GRIN2C TRMT2B DERL1 ADAMTSL5 OCEL1 SLC4A3 PRDX5 STIMATE-MUSTN1 INO80B IL11RA RP11-343C2.11 KCNK2 DNAJC4 DMAP1 LRRC24 TFPT ZFP37 EVL CCDC159
MFGE8 C11orf52 TRAPPC1 DERL3 PTCD3 ZNF707 PTPN23 POP5 PNPLA6 PRMT1 CCDC78 JMJD6 FXYD6-FXYD2 TMEM219 CCDC124 COX7A2 ZNF572 NAE1 OSMR SNRPD2 MISO1 NOP10 GMEB2 MAPRE3 APBA3
ACTN2 CNOT3 HCN2 NAA80 CCDC69 HAUS8 ACOXL TNNI2 ING4 PPIB KAT8 TAB1 ZCWPW1 BST2 PPP6R1 HTRA2 EBF4 EML3 SUPT20H MYBPC2 ZNF335 GRIK5 UQCR10 MAPKAPK2 DBH
THOC6 ASB9 PLA2G4B METTL9 SEPTIN3 GRIP1 LENG1 PTHLH SFTPB SFTPA1 RASAL3 CDC16 HPGDS ZNF530 THPO TUT1 RP11-762I7.5 TRAF3IP2 TRDN SYT5 ILDR1 RP1-130H16.18 SMIM5 SLC25A12 FMNL1
MON1A PIWIL4 GPX4 GRIPAP1 NFX1 TSNARE1 TOR2A LIX1L ZNF143 SMYD5 GET3 KRT72 TRA2A SAFB SLC4A1AP RABAC1 CCDC167 DRC10 DDX23 PITPNM1 NRAP ULK3 ZNF696 VAMP4 PGLS
